# autosomal recessive nonsyndromic deafness 114

Organism: Homo sapiens
Source: Alliance of Genome Resources disease annotations
Evidence codes: IAGP association of genotype and phenotype; IEA electronic annotation

An autosomal recessive nonsyndromic deafness characterized by congenital profound sensorineural hearing loss that has material basis in homozygous or compound heterozygous mutation in the GRAP gene on chromosome 17p11.2.

Associated genes (2):
- GRAP (GRB2 related adaptor protein): implicated, IAGP | implicated via orthology, IEA based on drk (Dme)
- GRB2 (growth factor receptor bound protein 2): implicated via orthology, IEA based on drk (Dme)

Identifier: DOID:0111642
Synonyms: autosomal recessive deafness 114; DFNB114; hearing loss, autosomal recessive 114
Parent terms: is a autosomal recessive nonsyndromic deafness
